CRNN (Homo sapiens): relations recorded in MSigDB transcription factor motif sets

CRNN has its expression controlled by ITGAL; JUN; PBX1; PITX2; ZIC3.